Organism: Homo sapiens
Source: miEAA, NPInter mature

microRNAs (1):
hsa-miR-29a-5p

microRNA set: circMYLK
